ZMYND11 (zinc finger MYND-type containing 11)
Homo sapiens, TransmiR v3, ChIP-seq

Level 1: binding at a predicted promoter (2):
hsa-mir-12136, hsa-mir-5087
